# hydroxyapatite binding

Organism: Danio rerio
Source: Gene Ontology annotations
Aspect: molecular function
Evidence codes: IBA biological aspect of ancestor

Binding to hydroxyapatite, the calcium phosphate mineral of formula Ca10(PO4)6(OH)2 found both in rocks of nonorganic origin and as a component of bone and dentin.

Genes annotated directly (1):
- bglapl (bone gamma-carboxyglutamate (gla) protein, like): enables, IBA

Identifier: GO:0046848
Synonyms: hydroxylapatite binding
Parent terms: is a small molecule binding
